GO term: ATPase activator activity
Species: Drosophila melanogaster
Database: Gene Ontology annotations
Description: Binds to and increases the activity of an ATP hydrolysis activity.
Identifier: GO:0001671
Synonyms: ATPase stimulator activity
Parent terms: is a molecular function activator activity
Child terms with annotated genes: DNA topoisomerase type II (double strand cut, ATP-hydrolyzing) activator activity (1)
Aspect: molecular function
Evidence codes: IBA biological aspect of ancestor; IDA direct assay; IEA electronic annotation; ISS sequence or structural similarity

Genes annotated directly (12):
- nrv3 (nervana 3): enables, IBA; IEA
- sqh (spaghetti squash): enables, IDA (has input zip) PMID:34856125
- nrv1 (nervana 1): enables, IDA PMID:9648860; IBA; IEA
- Acf (ATP-dependent chromatin assembly factor large subunit): enables, IDA PMID:10385622
- mrn (marionette): enables, IDA PMID:17339330; IEA
- TORIP (Torsin interacting protein): enables, IEA
- Hsc20 (Heat shock protein cognate 20): enables, IEA
- M7BP (Myosin-7a binding protein): enables, IDA (has input ck) PMID:33495456
- nrv2 (nervana 2): enables, IDA PMID:9648860; IBA; IEA
- CG1416 (uncharacterized protein): enables, IEA; IBA
- CG7394 (uncharacterized protein): enables, ISS; IBA
- MEP-1 (MEP-1): enables, IDA PMID:19165147

Genes annotated directly: enables, IBA (6):
CG11703 CG32727 CG33310 CG5250 DnaJ-H Droj2

Genes annotated directly: enables, ISS (4):
alphaSnap CG8531 DnaJ-60 Vta1

Further genes annotated to more specific terms (1):
- barr (barren)
